Organism: Homo sapiens
Source: miEAA, GO Annotations indirect mature

microRNAs (67):
hsa-miR-1202, hsa-miR-122-5p, hsa-miR-1228-5p, hsa-miR-1264, hsa-miR-1267, hsa-miR-129-5p, hsa-miR-1321, hsa-miR-139-3p, hsa-miR-143-5p, hsa-miR-149-3p, hsa-miR-155-5p, hsa-miR-16-5p, hsa-miR-185-5p, hsa-miR-193b-3p, hsa-miR-210-3p, hsa-miR-3135b, hsa-miR-3178, hsa-miR-3194-3p, hsa-miR-3200-3p, hsa-miR-330-3p, hsa-miR-3652, hsa-miR-367-5p, hsa-miR-3672, hsa-miR-3972, hsa-miR-421,
hsa-miR-4270, hsa-miR-4306, hsa-miR-431-5p, hsa-miR-4423-5p, hsa-miR-4430, hsa-miR-4441, hsa-miR-4446-3p, hsa-miR-4486, hsa-miR-4492, hsa-miR-4498, hsa-miR-4505, hsa-miR-4524a-3p, hsa-miR-4644, hsa-miR-4693-3p, hsa-miR-4721, hsa-miR-4728-5p, hsa-miR-4739, hsa-miR-4755-3p, hsa-miR-4756-5p, hsa-miR-4790-3p, hsa-miR-5001-5p, hsa-miR-5006-5p, hsa-miR-504-3p, hsa-miR-5192, hsa-miR-520d-5p,
hsa-miR-524-5p, hsa-miR-5691, hsa-miR-5698, hsa-miR-5787, hsa-miR-615-3p, hsa-miR-6501-5p, hsa-miR-6754-5p, hsa-miR-6785-5p, hsa-miR-6805-3p, hsa-miR-6864-3p, hsa-miR-6883-5p, hsa-miR-7-5p, hsa-miR-7113-5p, hsa-miR-744-3p, hsa-miR-762, hsa-miR-8055, hsa-miR-92a-3p

microRNA set: regulation of type II interferon-mediated signaling pathway (GO:0060334)
